trans-synaptic protein complex
Drosophila melanogaster, Gene Ontology annotations

A protein complex that spans the synaptic cleft and has parts in both the pre- and post-synaptic membranes.

Identifier: GO:0098820
Parent terms: is a protein-containing complex
Aspect: cellular component
Evidence codes: IBA biological aspect of ancestor; IGI genetic interaction; IPI physical interaction

Genes annotated directly (3):
- Nlg1 (Neuroligin 1): part of, IPI with Nrx-1 PMID:27838296
- Nrx-1 (Neurexin 1): part of, IPI with Nlg1 PMID:27838296; IBA
- wit (wishful thinking): part of, IGI with Nrx-1, Nlg1 PMID:27838296
